# ABalapapapap

Organism: Caenorhabditis elegans
Source: Alliance of Genome Resources curated wild-type expression

embryonic cell

Genes expressed here (2):
- egl-18 (Putative transcription factor egl-18): (Nematoda Life Stage, in situ reporter) PMID:11532911
- elt-6 (Transcription factor elt-6): (Nematoda Life Stage, in situ reporter) PMID:11532911

Identifier: WBbt:0006365
Parent terms: is a apoptotic cell; is a embryonic cell
